Disease: RENI syndrome
Species: Rattus norvegicus
Database: Rat Genome Database disease ontology annotations
Description: A familial nephrotic syndrome that has material basis in autosomal recessive inheritance of homozygous or compound heterozygous mutation in the sphingosine-1-phosphate lyase 1 (SGPL1) gene on chromosome 10q21.
Identifier: DOID:0080265
Synonyms: nephrotic syndrome 14; nephrotic syndrome type 14; NPHS14; sphingosine phosphate lyase insufficiency syndrome; SPLIS
Parent terms: is a autosomal recessive disease; is a familial nephrotic syndrome
Evidence codes: ISO sequence orthology

Genes annotated directly (1):
- Sgpl1 (sphingosine-1-phosphate lyase 1): ISO from OMIM; ISO from ClinVar PMID:25741868
